AR (androgen receptor)
Homo sapiens, ChEA3 tissue library, heart

Content: genes co-expressed with the factor in samples of this tissue

Co-expressed genes (300):
PLCL1, PDE3A, LONRF2, CLIC5, KLHL31, SGCD, NIBAN1, PPFIBP1, NDUFS1, OSBPL1A, PDE1C, FITM2, NR3C2, ABLIM1, SORBS1, B3GALT2, THRB, LRRC2, KCND3, SLC41A1, PPM1K, GPR155, TNS1, ZNF106, PCYT1A,
MLIP, DUSP3, USP13, NPY6RP, CLCN4, PDP1, EIF4E3, PALMD, NHLRC2, VPS13D, SLC16A7, TMX4, CSGALNACT1, CCSER2, CYP4V2, SAMD4A, RBFOX1, KBTBD12, PPARGC1B, VLDLR, DGKG, PXDNL, CIPC, CMYA5, ST3GAL1,
PGR, SYNPO2, DPP8, WWP1, CDIN1, GSAP, TMEM67, CD36, FBXO40, KIAA0232, GPD1L, PPTC7, ABCD2, NXPE3, KPNA4, ACADSB, MYOM2, NFIA, TRAK1, LYRM7, PPARA, TRAK2, ASB11, APOOL, PTGR3,
BCO2, PRKAA2, ZNF41, TENM2, KANK1, MAP4, GOLGA4, FEM1C, LPL, AC013461.1, KLHL7, KCTD9, PDZD2, NNT, MTUS1, MTMR10, PCDHGA2, VWA8, PTPRE, SMARCA2, SAR1B, ACACB, CUL4A, LMOD3, RCAN2,
ABHD2, GPR157, MYPN, GLDN, TECRL, UBE2D4, PPP1R1C, TMEM178B, PCBD2, THSD4, TRIM69, PARP9, LMBRD1, AKAP19, WNK1, NCEH1, TATDN2P3, ATP1A2, PRXL2C, ASB8, KAT2B, RNF180, DOCK3, RRAGD, CALCOCO2,
IDH3A, ENPP4, PATJ, SCN5A, SRL, FBXW7, MFN2, SLC25A30, INSR, ZFP91, AK3, OPA1, FBXL17, PCDHGC5, PURA, CAV2, AKAP6, SLC2A12, ATP2A2, UBR3, KIF1C, IGIP, ABCC9, FBXO3, AKAP1,
PLD1, PFKM, HIPK2, PFKFB2, AK3P3, TCP11L2, HADHA, YAF2, PRKN, ZYG11B, ZBTB20, ADPRHL1, MPP3, EPM2A, PTGR2, BCL2L13, RETREG1, SH3D19, PCDHGA3, SLAIN2, PTPN3, COX10, AL354822.1, COBL, RGS6,
GAS7, KIFBP, ABCA5, MYOZ2, SATB1, GOT2, ADPRH, ITIH5, HSDL2, FRY, CHPT1, C6, SLC5A1, SAMD8, ASB15, RCOR3, SLC1A3, FAM120A, AQP7, SESN1, CFLAR, PTPRM, MINDY2, AMIGO1, COQ8A,
CS, SVIL, ASB18, AIG1, NAPG, OGDH, GABRE, HADHB, TACC2, USP46, RASSF3, SLC22A5, SLC7A6, ATP1A3, ALS2CL, DLAT, ZNF25, TMEM38B, C1orf21, MCCC2, PKIA, MS4A2, MYOM3, ABLIM3, GIMAP8,
DPY19L2P1, CKMT2, FBXO32, ACSL1, CH17-472G23.4, ADRB1, APPL1, SOS2, PLA2G4C, CASQ2, SUCLG2, MMGT1, TCAIM, VSTM4, NEXN, NDUFA9, ATPAF1, MGAT4A, PAQR9, RAB6B, RHOQ, KIF16B, CDH19, GFOD1, PCDHGA1,
DLD, PCGF5, PPP2R3A, MYLK3, PDE4DIP, MYZAP, RPL3L, LDB3, SLC2A4, ATG14, AAK1, FASTKD2, PARVB, PIP5K1B, MPP7, RMDN1, SGCG, PKD1L1, CCDC91, PHACTR1, ARMH3, ACSS2, GALNT16, EZH1, ILRUN,
DNAAF9, SPARCL1, CLMN, RPS6KL1, NIPSNAP2, PSME4, TIMM21, SFMBT1, IGF1, RNF115, BRD10, REEP5, GOT1, SETD7, BICRAL, TOGARAM2, CD58, FASTKD5, KCNA2, PALLD, SV2B, ANKRD29, CHCHD3, PAIP2B, PLIN4
